Disease: Congenital glucose-galactose malabsorption
Species: Homo sapiens
Database: DisGeNET, all sources
UMLS: C0268186
Class: Disease or Syndrome; Congenital Abnormality

Score 0.3 or more (1):
SLC5A1

Score below 0.1, mostly text-mined (18):
SLC5A2, ABO, C5AR1, CD14, CR1, CSF2, GFAP, GH1, HHEX, LAMC2, LBP, SERPINA1, PROX1, PTEN, SLC2A2, TP53, CXCL13, TRPV6
